# embryonic/larval abdominal 1 intrasegmental apodeme 1

Organism: Drosophila melanogaster
Source: Alliance of Genome Resources curated wild-type expression

Any embryonic/larval A1-7 intrasegmental apodeme 1 (FBbt:00001021) that is part of some abdominal segment 1 (FBbt:00000022).

Genes expressed here (1):
- alien (alien): (embryonic stage, protein expression) PMID:8817453

Identifier: FBbt:00001019
Parent terms: is a embryonic/larval A1-7 intrasegmental apodeme 1; part of larval abdominal segment 1
